# GM1 gangliosidosis type 2

Organism: Homo sapiens
Source: Orphanet rare diseases and associated genes

GM1 gangliosidosis type 2 is a clinically variable, infancy or childhood-onset form of GM1 gangliosidosis characterized by normal early development and psychomotor regression between seven months and three years of age.

Associated genes (1):
- GLB1 (galactosidase beta 1): disease-causing germline mutation(s), PMID:24156116

Identifier: ORPHA:79256
Parent terms: is a GM1 gangliosidosis; is a Rare genetic brainstem or cerebellar disorder with ophthalmic involvement as a major feature; is a Rare brainstem or cerebellar disorder with ophthalmic involvement as a major feature
